Organism: Homo sapiens
Source: Human Phenotype Ontology gene annotations

Genes with this phenotype in their diseases (5):
- MSX1 (msh homeobox 1): Cleft lip and alveolus (ORPHA:141291, occasional)
- TP63 (tumor protein p63): Cleft lip and alveolus (ORPHA:141291, occasional)
- MYMX (myomixer, myoblast fusion factor): Carey-Fineman-Ziter syndrome 2 (OMIM:619941, 1/2)
- IRF6 (interferon regulatory factor 6): Cleft lip and alveolus (ORPHA:141291, occasional)
- NECTIN1 (nectin cell adhesion molecule 1): Cleft lip and alveolus (ORPHA:141291, occasional)

Further genes annotated to more specific terms (22):
- GON4L (gon-4 like)
- TGIF1 (TGFB induced factor homeobox 1)
- PAH (phenylalanine hydroxylase)
- NONO (non-POU domain containing octamer binding)
- PIK3CA (phosphatidylinositol-4,5-bisphosphate 3-kinase catalytic subunit alpha)
- EP300 (EP300 lysine acetyltransferase)
- CREBBP (CREB binding lysine acetyltransferase)
- RPS6KA3 (ribosomal protein S6 kinase A3)
- FLNB (filamin B)
- TFAP2A (transcription factor AP-2 alpha)
- FLNA (filamin A)
- FGFR2 (fibroblast growth factor receptor 2)
- ATP6V1B2 (ATPase H+ transporting V1 subunit B2)
- NF1 (neurofibromin 1)
- SCARF2 (scavenger receptor class F member 2)
- UBA1 (ubiquitin like modifier activating enzyme 1)
- ARSL (arylsulfatase L)
- SIX3 (SIX homeobox 3)
- NOG (noggin)
- STING1 (stimulator of interferon response cGAMP interactor 1)
- EXOSC5 (exosome component 5)
- PTCH1 (patched 1)

Phenotype: Abnormal nasal septum morphology
An abnormality of the nasal septum.
Identifier: HP:0000419
Synonyms: Abnormality of septum of nose; Abnormality of the nasal septum; Anomaly of nasal septum; Anomaly of septum of nose
Parent terms: is a Abnormal nasal morphology
Child terms with annotated genes: Short nasal septum (2); Deviated nasal septum (11); Prominent nasal septum (3); Thick nasal septum (1); Aplasia/Hypoplasia of the nasal septum (5); Nasal septum perforation (1); Abnormality nasal septum cartilage morphology (4)
